Gene list: TG(22:5(7Z,10Z,13Z,16Z,19Z)/16:1(9Z)/22:5(7Z,10Z,13Z,16Z,19Z))
Species: Homo sapiens
Database: Harmonizome dataset HMDB Metabolites of Enzymes
Link: http://www.hmdb.ca/metabolites/HMDB55828
Set type: metabolite
Association: protein-metabolite associations by manual literature curation
Measurement: association by literature curation

Genes (34):
CES1 P4HB CPT2 APOA1 PNLIP LIPE CPT1A PNPLA4 PNLIPRP1 LPL DGAT2 APOA5 CEL PNPLA3 CPT1B DGAT1 LIPG CD36 PNLIPRP2 MGLL LIPA LIPC MOGAT1 MTTP APOC3
CETP MOGAT2 MOGAT3 LIPF PLB1 APOE SLC27A1 APOA4 APOB
